Gene set: meiotic cell cycle
Species: Homo sapiens
Database: Harmonizome dataset GO Biological Process Annotations
Description: Progression through the phases of the meiotic cell cycle, in which canonically a cell replicates to produce four offspring with half the chromosomal content of the progenitor cell via two nuclear divisions. (Gene Ontology, GO_0051321)
Link: http://amigo.geneontology.org/amigo/term/GO:0051321
Set type: biological process
Association: gene-biological process associations from curated gene annotations
Measurement: association by literature curation

Genes (33):
NEK2, SIRT2, PSMC3IP, MND1, SLC26A8, OSGIN2, PIWIL1, MNS1, SPIN1, RSPH1, PIWIL2, REC114, WBP2NL, TDRD1, NUMA1, BUB3, PPP2CA, CCNB3, PIWIL4, UTP14C, FBXO43, NR2C2, H2AX, STAG2, RBM7,
TEX19, PIWIL3, RBBP8, AURKC, NBN, ZNF318, H1-8, EXO1
